Organism: Homo sapiens
Source: miEAA, miRPathDB KEGG mature

microRNAs (6):
- hsa-miR-98-5p
- hsa-miR-5590-5p
- hsa-miR-135b-5p
- hsa-miR-6722-5p
- hsa-miR-135a-5p
- hsa-miR-6869-5p

microRNA set: Vitamin digestion and absorption
